Pseudomonas Multiple virulence factor regulator MvfR (Pseudo MvfR)
Therapeutic Target Database, preclinical target

Gene: Pseudo MvfR
Synonyms: Transcriptional regulator MvfR
Function: Transcription regulator that plays a critical role in virulence by positively regulating the expression of multiple quorum sensing (QS)-regulated virulence factors, genes involved in protein secretion, translation, response to oxidative stress and the phnAB operon. At the stationary phase, negatively autoregulates its function through cleavage and translocation to the extracellular space.

Drugs by highest clinical status
Preclinical: M64
